Organism: Homo sapiens
Source: CellMarker 2.0
Tissue: Colorectum
Condition: Colorectal Cancer

Marker genes (7):
- CCR7 (C-C motif chemokine receptor 7): experiment (PMID 35241110)
- CD27 (CD27 molecule): experiment (PMID 35241110)
- CD28 (CD28 molecule): experiment (PMID 35241110)
- LEF1 (lymphoid enhancer binding factor 1): experiment (PMID 35241110)
- S1PR1 (sphingosine-1-phosphate receptor 1): experiment (PMID 35241110)
- SELL (selectin L): experiment (PMID 35241110)
- TCF7 (transcription factor 7): experiment (PMID 35241110)

Cell type: Naive T(Th0) cell, Colorectum, Colorectal Cancer
Cell Ontology: CL:0000898
Papers: Single-cell and spatially resolved analysis uncovers cell heterogeneity of breast cancer. Journal of hematology & oncology 2022 (PMID 35241110)
